# LIMD1

Organism: Homo sapiens
Source: miEAA, miRTarBase mature

microRNAs (84):
hsa-miR-1233-5p, hsa-miR-124-3p, hsa-miR-1271-3p, hsa-miR-1285-3p, hsa-miR-1291, hsa-miR-146b-3p, hsa-miR-196a-3p, hsa-miR-24-3p, hsa-miR-3116, hsa-miR-3176, hsa-miR-3187-5p, hsa-miR-339-5p, hsa-miR-3663-5p, hsa-miR-3922-3p, hsa-miR-3926, hsa-miR-4252, hsa-miR-4300, hsa-miR-4316, hsa-miR-4421, hsa-miR-4438, hsa-miR-4484, hsa-miR-455-3p, hsa-miR-4635, hsa-miR-4660, hsa-miR-4668-5p,
hsa-miR-4753-5p, hsa-miR-4778-5p, hsa-miR-4797-5p, hsa-miR-5008-5p, hsa-miR-508-5p, hsa-miR-5089-5p, hsa-miR-5189-5p, hsa-miR-518a-5p, hsa-miR-527, hsa-miR-548ae-3p, hsa-miR-548ah-3p, hsa-miR-548aj-3p, hsa-miR-548am-3p, hsa-miR-548an, hsa-miR-548aq-3p, hsa-miR-548aw, hsa-miR-548j-3p, hsa-miR-548x-3p, hsa-miR-550a-3-5p, hsa-miR-550a-5p, hsa-miR-550b-2-5p, hsa-miR-5582-3p, hsa-miR-5586-3p, hsa-miR-5591-5p, hsa-miR-5690,
hsa-miR-5699-3p, hsa-miR-605-5p, hsa-miR-6081, hsa-miR-6089, hsa-miR-6090, hsa-miR-612, hsa-miR-619-5p, hsa-miR-627-3p, hsa-miR-6504-3p, hsa-miR-6506-5p, hsa-miR-6512-3p, hsa-miR-661, hsa-miR-6720-5p, hsa-miR-6726-5p, hsa-miR-6756-5p, hsa-miR-6766-5p, hsa-miR-6768-3p, hsa-miR-6775-3p, hsa-miR-6778-5p, hsa-miR-6807-5p, hsa-miR-6827-5p, hsa-miR-6849-3p, hsa-miR-6860, hsa-miR-6889-3p, hsa-miR-7-1-3p,
hsa-miR-7-2-3p, hsa-miR-7151-3p, hsa-miR-7152-3p, hsa-miR-759, hsa-miR-766-3p, hsa-miR-8063, hsa-miR-920, hsa-miR-92a-3p, hsa-miR-939-3p
